Organism: Homo sapiens
Source: Harmonizome dataset COSMIC Cell Line Gene CNV Profiles
Set type: cell line
Association: gene-cell line associations by copy number variation of gene across cell lines
Measurement: copy number variation by microarray

High copy number (1):
- LINC00226 (long independently transcribed non-coding RNA 226)

Low copy number (7):
MIR570, ATL1, MAP4K5, SAV1, SDHAP2, OR51A4, BTNL3

Set: 786-0
This line was derived from a primary clear cell adenocarcinoma. The karyotype is hypertriploid; Y was present in 60% the cells examined. The cells display both microvilli and desmosomes, and can be grown in soft agar. The cells produce a PTH like peptides that is identical to peptides produced by breast and lung tumors. (Experimental Factor Ontology, EFO_0005707)
